MP_DECREASED_DOPAMINERGIC_NEURON_NUMBER
Mus musculus, MSigDB 2026.2.Mm, Mammalian Phenotype Ontology

fewer than normal numbers of the neurons that utilize dopamine as a neurotransmitter

Exact source: MP:0011448

Members (25):
- En1 (engrailed 1)
- Pitx3 (paired-like homeodomain transcription factor 3)
- Lmx1a (LIM homeobox transcription factor 1 alpha)
- Tgfb2 (transforming growth factor, beta 2)
- Chrna4 (cholinergic receptor, nicotinic, alpha polypeptide 4)
- Adcyap1 (adenylate cyclase activating polypeptide 1)
- Ferd3l (Fer3 like bHLH transcription factor)
- Fmo1 (flavin containing monooxygenase 1)
- Zranb1 (zinc finger, RAN-binding domain containing 1)
- Drd2 (dopamine receptor D2)
- Dctn1 (dynactin 1)
- Cdh2 (cadherin 2)
- Chchd2 (coiled-coil-helix-coiled-coil-helix domain containing 2)
- Snca (synuclein, alpha)
- Sncg (synuclein, gamma)
- Hipk2 (homeodomain interacting protein kinase 2)
- Slc18a2 (solute carrier family 18 (vesicular monoamine), member 2)
- Ntrk2 (neurotrophic tyrosine kinase, receptor, type 2)
- Wdr45 (WD repeat domain 45)
- Vps35 (VPS35 retromer complex component)
- Reln (reelin)
- Slc6a3 (solute carrier family 6 (neurotransmitter transporter, dopamine), member 3)
- Kcnj6 (potassium inwardly-rectifying channel, subfamily J, member 6)
- Immt (inner membrane protein, mitochondrial)
- Tshr (thyroid stimulating hormone receptor)
